Pwp2p-containing subcomplex of 90S preribosome
Schizosaccharomyces pombe, Gene Ontology annotations

A protein complex that forms a subcomplex of the 90S preribosome and can interact directly with the 5' External Transcribed Spacer (ETS) of the full length pre-rRNA transcript. In S. cerevisiae, it sediments at 25-30 S and is composed of Pwp2p, Dip2p, Utp21p, Utp13p, Utp18p, and Utp6p.

Identifier: GO:0034388
Synonyms: 25-30 S subcomplex of 90S preribosome; UTP-B complex
Parent terms: is a nuclear protein-containing complex; part of nucleolus; part of 90S preribosome
Aspect: cellular component
Evidence codes: IBA biological aspect of ancestor

Genes annotated directly: part of, IBA (5):
- pwp2 (U3 snoRNP-associated protein Utp1)
- utp21 (U3 snoRNP-associated protein Utp21)
- utp18 (putative CGI-48 family protein)
- utp6 (U3 snoRNP-associated protein Utp6)
- dip2 (U3 snoRNA associated protein Dip2)
